# hsa-miR-4299

Organism: Homo sapiens
Source: Harmonizome dataset TargetScan Predicted Conserved microRNA Targets
Set type: microRNA
Association: target gene-microRNA associations predicted using conserved miRNA seed sequences
Measurement: association by computational motif search

Genes (298):
GATA6 RALGAPB CWC22 FJX1 OSBP HNRNPC HNRNPK STAT5B MORN4 ABHD4 PIK3R3 YAF2 ZNF260 RERG GPR84 TIMM17A PLCXD3 P2RX7 HDGF VPS8 TAB3 KCNJ14 NCAM1 CCDC77 TTC13
BNC2 ISL2 ERI3 WWP2 C16orf46 PSEN2 LHX4 PPP1R16B SLC22A23 PIGA GPATCH2 NFATC3 CHST11 IGSF11 LSAMP PRRC2B BSDC1 FSTL1 GIT2 SOCS7 GRIN2D ZNF609 KLF11 SHFL RNF111
SPTBN1 CREB5 RNF185 PXDN RBM25 C6orf47 CNOT6L GGA3 KCNIP4 PDIK1L PDS5A CDX2 BAZ1B LDB3 MAPKAPK3 TRPS1 SOCS5 CDK16 MAGI1 MIMS2 MXRA7 LZTS3 ERI1 FERMT2 GNG2
KMT5B PDE5A KLHL15 CLEC1A EIF2S1 BTC UPF2 NSFL1C KAT7 MTF2 LRP5L NBEA RAB5A PRR13 PPARD DCP1A ADCY2 CERS6 SLC6A8 PRRT4 ZNF292 BLTP3A FANCE RCAN2 EZH2
SP1 TTC39A ZNF641 LSM14A MIEF2 CDK14 SLAIN2 DLX2 AMMECR1 EFNB3 SHISA7 PRH2 CLNS1A JAZF1 KBTBD4 APOA5 ARHGAP24 CLVS1 TMEM198 STK38L EPHA7 BCL11A KANK1 AFF3 CUL2
RARA CLMP SPTBN2 LENG8 ZFAT CHST10 TMEM184B TAPT1 SMG1 NOL4L ZNF385A GPX7 SYNCRIP SCN1B MACF1 NOS1AP ARFGEF3 UNC5A HK1 SOS1 MAP3K11 KPNA3 LOXL4 SNCAIP SNX27
HIF3A NRM BPNT2 RGMB ADNP2 ARK2C BAG1 SLC20A1 TMEM101 SH3GL2 SMURF1 MTHFD2 ZFAND5 MEF2A MAP4 DAAM2 SH2B3 THRB MAFA SMAD3 C2orf68 ADRA2A KMT2C BAZ2B ZNF781
IPPK TET2 SYS1 TBC1D8B CERT1 PHF21A ST6GALNAC4 DESI2 LIMCH1 ZBTB44 KCNJ13 JPH1 PLLP ANKFY1 SIN3A ANKRD13B ARFGEF2 HNRNPA2B1 ZNF704 STK40 KRABD4 FAM53B SOX4 NKAIN1 ADIPOR2
SHMT2 COA7 SEC62 PPME1 PER1 DESI1 KDM5B SPTY2D1 TMEM181 PLB1 CDC42BPA PPFIA4 ELOF1 DTX1 TTLL12 PPARGC1A PPIP5K1 ANKRD54 FOXO4 RAPH1 OSBP2 SEPTIN11 RORA GPR88 SLC17A7
ZKSCAN8 KPNA4 AKAP11 STEAP3 LRRC4 PAX7 SYT13 SLC6A17 ABHD5 LRRC10B MAP2K7 KIAA0232 RBBP4 CLIP2 PTP4A1 NSMF SDC3 COPS7B MARK2 SLCO3A1 ST3GAL3 URM1 SLC24A4 MRPL42 KCNH1
MAPT STK16 NLGN2 CELF5 PCSK2 CREB1 ILDR2 SEMA4C HS6ST3 PTPN11 ZNF516 BRWD3 NPTX1 ZC3H7B MTCL2 HEYL ZDHHC21 TMOD2 FLT1 AGO1 LRRC55 DCP2 SLCO2A1 TMEM120B FRS2
MBTPS2 RIMS3 AFF2 RALGPS1 ST3GAL2 MINK1 GDNF SCN3B FBXL18 VTI1A ZBTB47 IGF1R MRAS CACNA1C IRAG1 NFIA ILRUN ANKS6 GDF11 DTX4 SFMBT2 GAS7 SRRM4

Link: http://www.targetscan.org/cgi-bin/targetscan/vert_70/targetscan.cgi?mirg=hsa-miR-4299
